Organism: Homo sapiens
Source: miEAA, NPInter precursor

microRNAs (1):
hsa-mir-30c-1

microRNA set: ZNF146
